Signature: Breast_Modlich04_25genes
Species: Homo sapiens
Database: GeneSigDB
Description: Table 4 Genes with expression levels involved in discrimination between before-and-after EC or ET chemotherapy  ordered by VIP as defined by SIMCA-P software using Clontech data
Tissue: Breast
Study organism: Human
Platform: Clontech_Atlas_13K
Source paper: PMID 15475428, Table41

Genes (25):
- RPL13A (ribosomal protein L13a)
- PTP4A1 (protein tyrosine phosphatase 4A1)
- S100A4 (S100 calcium binding protein A4)
- FANCG (FA complementation group G)
- BSG (basigin (Ok blood group))
- TIMP3 (TIMP metallopeptidase inhibitor 3)
- BRAF (B-Raf proto-oncogene, serine/threonine kinase)
- CD59 (CD59 molecule (CD59 blood group))
- NOMO1 (NODAL modulator 1)
- RPS6KA1 (ribosomal protein S6 kinase A1)
- BTG2 (BTG anti-proliferation factor 2)
- NME4 (NME/NM23 nucleoside diphosphate kinase 4)
- CHMP1A (charged multivesicular body protein 1A)
- PTPN6 (protein tyrosine phosphatase non-receptor type 6)
- CDKN1A (cyclin dependent kinase inhibitor 1A)
- EIF2AK2 (eukaryotic translation initiation factor 2 alpha kinase 2)
- LGMN (legumain)
- MAP2K2 (mitogen-activated protein kinase kinase 2)
- FCGR1A (Fc gamma receptor Ia)
- PCNA (proliferating cell nuclear antigen)
- TYMS (thymidylate synthetase)
- DYRK4 (dual specificity tyrosine phosphorylation regulated kinase 4)
- IFI30 (IFI30 lysosomal thiol reductase)
- LIG1 (DNA ligase 1)
- GAS6 (growth arrest specific 6)
